mmu-miR-7668-5p
Mus musculus, DIANA-TarBase v9

Targets supported by HITS-CLIP (3):
Tymp, Sco2, Il2ra
